Organism: Homo sapiens
Source: miEAA, GO Annotations indirect mature

microRNAs (6):
hsa-miR-124-3p, hsa-miR-155-5p, hsa-miR-26b-5p, hsa-miR-335-5p, hsa-miR-34a-5p, hsa-miR-410-3p

microRNA set: bradykinin receptor binding (GO:0031711)
